# ZFP91 (ZFP91 zinc finger protein, atypical E3 ubiquitin ligase)

Organism: Homo sapiens
Source: ChEA3 tissue library, cervix
Content: genes co-expressed with the factor in samples of this tissue

Co-expressed genes (300):
NUDT21, ZNF146, BIVM-ERCC5, TOMM70, FBXO45, ARPP19, PRKCI, ALKBH8, CAMSAP2, ZNF443, RBM27, DEK, DIMT1, PLAA, METAP1, NAA50, DESI2, HNRNPK, UBE2G1, RWDD4, C10orf88, CSE1L, GSK3B, TWF1, NCBP2,
CTNNAL1, RAD21, SLBP, KAT14, SEC24B, UAP1, STRN, SPIN1, EXOC5, ABHD10, KLHL12, SLC25A46, AL109923.1, NCKAP1, KIF2A, PPP1CC, HOOK1, SET, CMAS, MARCHF5, YES1, ZW10, PLK4, FBXO28, TRUB1,
PRIMPOL, UHMK1, PAPOLA, GOLGA5, OLA1, YWHAQ, TSEN15, THAP12, TRAPPC6B, DDIAS, C4orf46, USP14, SMC2, RDX, CDV3, KIF5B, C18orf54, ENOPH1, RAB14, NDFIP2, CSNK1G3, PI4K2B, RAD54B, WDHD1, POT1,
PPP4R1, AIDA, RYK, PPP4R3A, CD2AP, THOC3, ARL6, UTP18, MTFR1, MELK, YWHAB, SPIRE1, GLO1, FAM199X, CORO1C, EIF2S2, ARCN1, CENPH, DUS4L, ASAP2, SLK, MANEA, AL022067.1, TIGD4, LNX2,
ACTL6A, MMGT1, PLS1, EPB41L4B, RBBP8, KPNA3, CPNE3, UBE2K, PEX7, SCYL2, PLS3, CENPQ, MGME1, ARHGEF35, CEP170P1, BBS12, PREP, CEP55, ZWILCH, RRAS2, RALGPS2, BBS10, CKAP2, PERP, MZT1,
VAPB, RP11-641D5.1, PTGES3, FKTN, DSTN, PMS2P10, RDH14, URI1, G3BP1, CMPK1, ECT2, RP11-111K18.1, FEM1B, GPR180, TTK, OSBP, SUPT16H, IMPACT, CSDE1, POPDC3, DENR, DSN1, MRPL3, PAFAH1B1, SUGCT,
UBE2R2, ACTR2, FKBP1A, PCNP, PSMD12, CUL2, RAB10, ABITRAM, VGLL3, ITCH, GNAI1, SSX2IP, GPD2, NPM1, DSCC1, DCK, NEDD1, POLR3G, USP1, SRPK1, DLGAP5, PPP2R5E, DCAF12, PGBD1, YWHAZ,
MTERF3, SETD3, PPAT, CBX1, GPSM2, PTBP3, B4GALT5, CLDN12, CCDC68, CPOX, TMED8, RAG1, ANKIB1, PPM1A, DEPDC1, CBX3, LRRC1, ANLN, IFT52, SACK1B, MBOAT2, RTTN, GNPNAT1, STK39, PRKCQ,
POLR3F, CDC7, RAP2A, PTPN11, CD109, ISY1-RAB43, SMARCAD1, BPNT2, OSBPL3, GDI2, DSG2, DEPDC1B, UBE2J1, FAM3C2P, CFAP97, RP11-140L24.4, LSM14A, SERPINB5, STK17A, EFR3A, FAM110C, BBS7, KLHL23, CCNA2, ERLIN1,
OPA1, PAK2, EEF1A1P6, THAP10, TFDP1, CDC16, TRPC1, EIF2S1, MIB1, TOPORS, MAPK6, BP-21201H5.1, RP1-95L4.4, RP11-312J18.5, SHLD2P3, CAAP1, PDS5A, KIF11, WDFY1, STAU1, PTPRA, RGS20, DCUN1D5, FAM168B, RP11-73M18.2,
TPX2, RMI1, SLC71A2, RP11-111F5.2, GMPS, HERC3, FAM120A, BIK, DERA, LHX6, MYH16, ZBTB41, PFN2, TMX2P1, RAB6A, MYO1B, JPT2, HNRNPA1P33, GINS1, CTAGE8, CIP2A, ZNF823, TCEA1, ARSJ, GCK,
TMED7, PPP3R1, STEAP1, ARMC1, NUF2, ANKRD50, LDAH, LYPLA1, FAM20B, FZD6, GNG12, RAD23B, CAPN2, ARHGAP29, ZNF112, RFC3, NAA30, NANP, G3BP2, ALCAM, PSMD5, HNRNPUL2, FAF2, CAV2, MBLAC2
